losartan
Homo sapiens, DSigDB

Evidence: approved drug, ChEMBL activity

Targets (2):
- AGTR1 (angiotensin II receptor type 1)
- CYP3A4 (cytochrome P450 family 3 subfamily A member 4): Potency 19952.6 nM
